# chloroquine

Organism: Homo sapiens
Source: DSigDB
Evidence: text mining of abstracts

Genes named with it (91):
- CD4 (CD4 molecule): PMID 20844049, 22885523, 22563506, 23374267, 24620841, 24251542
- IFNA17 (interferon alpha 17): PMID 20007807, 20007807, 19760134, 20713890, 24194639, 20393135
- NLRP1 (NLR family pyrin domain containing 1): PMID 24813634, 23054190, 23124112, 23695424, 24632846
- KRT76 (keratin 76): PMID 24402147, 24172030, 22299399, 24225406, 24727053, 24274185
- RHO (rhodopsin): PMID 20464110, 22972175, 21290166, 19373270, 21830746, 22215255
- CYP2C8 (cytochrome P450 family 2 subfamily C member 8): PMID 21966980, 22531455, 22531455, 23884769, 24524664, 24524664
- KRT83 (keratin 83): PMID 24410874, 20807203, 24900498, 23114754, 23542146
- CYGB (cytoglobin): PMID 22783984, 23169890, 23391499, 23884769, 24516901
- CDT1 (chromatin licensing and DNA replication factor 1): PMID 22719945, 20053293, 20088680, 20088680, 24855124, 22022487
- TLR9 (toll like receptor 9): PMID 21392514, 22786771, 20498358, 24176974, 22544937, 22166166
- TLR4 (toll like receptor 4): PMID 22341560, 21039738, 24859061, 23771660, 23475790, 22804476
- ASPA (aspartoacylase): PMID 22981315, 22441014, 23921360, 23460482, 20075199, 23532738
- SPARC (secreted protein acidic and cysteine rich): PMID 20538760, 24553345, 22896037, 24192288, 24365205
- ATM (ATM serine/threonine kinase): PMID 22763242, 22763242, 20208057, 23702482, 24276232, 24928205
- CASP9 (caspase 9): PMID 20888174, 22824846, 24530352, 23677930, 22027149, 23517738
- TLR7 (toll like receptor 7): PMID 20007807, 24377922, 21398612, 21300878, 21300878, 20089705
- STIP1 (stress induced phosphoprotein 1): PMID 23962875, 21536669, 21949121, 21949121, 22558391, 24220335
- IL10 (interleukin 10): PMID 22689817, 20713890, 23325892, 22703694, 24913162, 24472738
- EGFR (epidermal growth factor receptor): PMID 23891088, 23575415, 24946858, 21812426, 23938604, 20056314
- ERBB2 (erb-b2 receptor tyrosine kinase 2): PMID 21812426, 23965851, 22498493, 22367781, 20332299, 24804820
- TFEB (transcription factor EB): PMID 23457579, 23457305, 24370995, 21730326, 24418614
- STAT3 (signal transducer and activator of transcription 3): PMID 21766840, 22441019, 24785258, 20185553, 24599950, 21917926
- ATG12 (autophagy related 12): PMID 22127234, 22252008, 24174532, 23380587, 21842312, 22896037
- DECR1 (2,4-dienoyl-CoA reductase 1): PMID 23179493, 23500467, 22245997, 21994127, 24322755
- MMP9 (matrix metallopeptidase 9): PMID 20064914, 23713288, 23430956, 23475790, 23054190, 19997055
- MYD88 (MYD88 innate immune signal transduction adaptor): PMID 25090652, 22394361, 19949061, 22962685, 23331101, 24566622
- DHFR (dihydrofolate reductase): PMID 21168330, 20363804, 21612373, 20460125, 24261139, 23179493
- SCD (stearoyl-CoA desaturase): PMID 22547186, 23235306, 23112085, 24304352, 24304352, 24304352
- EEA1 (early endosome antigen 1): PMID 23370673, 25022017, 25022017, 23994097, 22066883
- HSD17B1 (hydroxysteroid 17-beta dehydrogenase 1): PMID 20138820, 21827047, 22378031, 20863599, 24010933, 20807203
- HBB (hemoglobin subunit beta): PMID 21334900, 24391526, 21596024, 22252800, 24556123, 23439633
- PAX3 (paired box 3): PMID 24794871, 20600776, 22716215, 22593441, 24793486
- CTSH (cathepsin H): PMID 20298452, 21746863, 24377922, 22929459, 21364634
- ELF3 (E74 like ETS transcription factor 3): PMID 21220185, 21458423, 23338618, 24370995, 24368422, 24675684
- MAPK3 (mitogen-activated protein kinase 3): PMID 22164300, 24725889, 24370995, 24708812, 20056314, 22475378
- BECN1 (beclin 1): PMID 24922662, 22334589, 22835386, 23962875, 20075199, 20432283
- PGP (phosphoglycolate phosphatase): PMID 22691173, 24039814, 24653797, 23695424, 24451478
- PRDX2 (peroxiredoxin 2): PMID 21149448, 22683571, 24699133, 24699133, 24187053, 22381475
- GLI2 (GLI family zinc finger 2): PMID 22166166, 23452544, 22804476, 20331800, 24913162, 23680158
- IL6 (interleukin 6): PMID 23904163, 22544937, 22166166, 21039738, 23978045, 21473915
- KRT10 (keratin 10): PMID 20933490, 23197075, 23800949, 23427052, 25090652
- APP (amyloid beta precursor protein): PMID 20164204, 24376644, 23111416, 21746863, 21746863, 21746863
- CAV3 (caveolin 3): PMID 21543502, 20562526, 20562526, 22236876, 22236876, 23015720
- MMP2 (matrix metallopeptidase 2): PMID 23713288, 24152387, 24675684, 20935209, 24690183, 23012848
- NUP62 (nucleoporin 62): PMID 24610825, 23110223, 24813634, 24857879, 20574031, 24904743
- SETD2 (SET domain containing 2, histone lysine methyltransferase): PMID 24312289, 23262180, 20637870, 23457305, 23880069, 23706562
- TLR3 (toll like receptor 3): PMID 24080835, 21691053, 23558035, 23658644, 21398612, 22394361
- PI3 (peptidase inhibitor 3): PMID 23880342, 22900503, 22900503, 21734566, 21734566
- ATG7 (autophagy related 7): PMID 23203020, 20543569, 21935576, 24658385, 21808151, 19760134
- ATP1B1 (ATPase Na+/K+ transporting subunit beta 1): PMID 21896824, 23547773, 21787638, 23235306, 24098696, 22487143
- LAMP1 (lysosome associated membrane protein 1): PMID 23111416, 20875078, 24924335, 20451901, 20544854, 22322152
- POLD4 (DNA polymerase delta 4, accessory subunit): PMID 19997055, 22322152, 22219388, 24928205, 23056634, 21726210
- EGF (epidermal growth factor): PMID 21115139, 21981719, 22689575, 24947784, 21660968, 20332299
- ABCA1 (ATP binding cassette subfamily A member 1): PMID 23807223, 23767918, 22430967, 21399604, 20056314, 21757691
- SLC7A1 (solute carrier family 7 member 1): PMID 23432995, 21153838, 23604568, 24461521, 23917044, 24751611
- CD86 (CD86 molecule): PMID 24229417, 22703694, 20935209, 24690183, 23012848
- CX3CR1 (C-X3-C motif chemokine receptor 1): PMID 24725889, 24220335, 24220335, 22367781, 19583815
- ATP8A2 (ATPase phospholipid transporting 8A2): PMID 22547186, 22819840, 23547773, 19593679, 21113177, 23235306
- UBL4A (ubiquitin like 4A): PMID 21141892, 22908898, 22252800, 24360369, 24681219, 24681219
- LDHA (lactate dehydrogenase A): PMID 22982392, 22649514, 23113534, 23819884, 20574031, 23327404
- PARP2 (poly(ADP-ribose) polymerase 2): PMID 24904743, 21298336, 22691173, 24284282, 24727941, 24216166
- POTEM (POTE ankyrin domain family member M): PMID 21051164, 21441091, 22706959, 22529487, 20305333, 22314538
- TRAPPC9 (trafficking protein particle complex subunit 9): PMID 24080835, 23978045, 24472738, 24653797, 24727035
- MTOR (mechanistic target of rapamycin kinase): PMID 24434432, 22708544, 24157830, 21738008, 24904743, 23651616
- TLR2 (toll like receptor 2): PMID 24859061, 20713890, 24799628, 24799628, 24566622, 23610145
- PLCB4 (phospholipase C beta 4): PMID 19823837, 20089705, 23409733, 24050965, 21125143
- SYBU (syntabulin): PMID 22716215, 22558391, 23847175, 24491919, 24984215, 23673668
- MAP1LC3B (microtubule associated protein 1 light chain 3 beta): PMID 23891088, 21997374, 21458423, 23354299, 21949121, 24220335
- OPTN (optineurin): PMID 20237207, 21691053, 22166166, 24400108, 23470531, 20713890
- CASP3 (caspase 3): PMID 24333414, 23452820, 23767918, 20385228, 20888174, 22638980
- F2RL1 (F2R like trypsin receptor 1): PMID 23000623, 24530451, 22418875, 22168443, 22168443, 23155177
- IRF6 (interferon regulatory factor 6): PMID 23457579, 22001349, 23475790, 20386869, 21726210, 23610145
- TNF (tumor necrosis factor): PMID 24680477, 23482646, 20392164, 20451901, 22689817, 25090652
- MAP1LC3A (microtubule associated protein 1 light chain 3 alpha): PMID 24492472, 21825039, 23564048, 21722986, 22240589, 23505001
- EPHB2 (EPH receptor B2): PMID 24736371, 22164300, 20392068, 24785258, 24708812, 21858812
- INS (insulin): PMID 24620841, 20208057, 23702482, 24725889, 23339953, 20935209
- LAMP2 (lysosome associated membrane protein 2): PMID 20570919, 21711726, 23370673, 20544854, 23392174
- IFNA1 (interferon alpha 1): PMID 23171040, 22563506, 24680477, 23978045, 23348596, 24939511
- CD8A (CD8 subunit alpha): PMID 23171040, 20844049, 24321740, 22563506, 23380456, 24620841
- AURKB (aurora kinase B): PMID 22860026, 19760134, 24725889, 24491919, 21399604, 22689575
- ROS1 (ROS proto-oncogene 1, receptor tyrosine kinase): PMID 24813634, 21931872, 23056433, 22044588, 25053988, 24632846
- ULK1 (unc-51 like autophagy activating kinase 1): PMID 24610825, 22240589, 21949121, 24641899, 25024188
- HPD (4-hydroxyphenylpyruvate dioxygenase): PMID 22719945, 24794871, 21303546, 20025914, 24152387, 21107021
- BCL2 (BCL2 apoptosis regulator): PMID 22579788, 21959046, 23370537, 24710119, 23880342, 20538760
- CCL22 (C-C motif chemokine ligand 22): PMID 24741964, 22341560, 21726210, 24021916, 23695424, 24632846
- CYCS (cytochrome c, somatic): PMID 20080135, 20045521, 24335841, 21298336, 20888174, 24530352
- IFIH1 (interferon induced with helicase C domain 1): PMID 23658644, 23658644, 22381475, 23700487, 23700487
- IL2 (interleukin 2): PMID 21437440, 21514658, 22472122, 22472122, 22660171, 22660171
- TP53 (tumor protein p53): PMID 20308316, 22835386, 23370537, 24710119, 23238993, 23238993
- PLXNA3 (plexin A3): PMID 22467674, 24423390, 24035311, 23791809, 22314538, 23238197
- ESR1 (estrogen receptor 1): PMID 24736371, 21298336, 24785256, 23677930, 21730326, 22027149
